Relations of Homo sapiens NUP88 in curated interaction databases, through Pathway Commons

NUP88 interacts with AAK1 (IntAct/BioGRID) [PMID 27173435]; ACBD5 (BioGRID) [PMID 34079125]; AGTR1 (IntAct/BioGRID) [PMID 28298427]; AHCTF1 (IntAct) [PMID 24315095]; ANAPC2 (BioGRID) [PMID 34079125]; ARFGEF2 (BioGRID) [PMID 22863883]; ARHGAP24 (BioGRID) [PMID 36168627]; ATG16L1 (BioGRID) [PMID 37689310]; BICD2 (BioGRID) [PMID 28718761, 35831314]; BIRC3 (BioGRID) [PMID 30948266]; BORCS6 (BioGRID) [PMID 34079125]; C9orf78 (BioGRID) [PMID 35241646]; CAMK2A (IntAct/BioGRID) [PMID 32707033]; CAND1 (IntAct/BioGRID) [PMID 21145461]; CCDC88A (IntAct/BioGRID) [PMID 27173435]; CCNF (BioGRID) [PMID 33729478]; CD82 (IntAct/HPRD) [PMID 16169070]; CFTR (IntAct) [PMID 36012204]; CHM (IntAct) [PMID 19615732]; CIRBP (BioGRID) [PMID 22939629]; CIT (BioGRID) [PMID 31586073]; CLEC16A (BioGRID) [PMID 36538041]; CLTA (BioGRID) [PMID 34079125]; CNTROB (IntAct/BioGRID) [PMID 26638075]; COG6 (IntAct/BioGRID) [PMID 28514442, 33961781].
NUP88 interacts with COP1 (BioGRID) [PMID 37689310]; CPSF6 (BioGRID) [PMID 22939629]; CTIF (BioGRID) [PMID 29395067]; CUL2 (IntAct/BioGRID) [PMID 21145461]; CUL3 (IntAct/BioGRID) [PMID 21145461, 35563538]; DCAF11 (BioGRID) [PMID 37689310]; DCTN2 (BioGRID) [PMID 34079125]; DDX19A (IntAct/BioGRID) [PMID 26186194, 28514442, 33961781]; DDX19B (BioGRID) [PMID 29395067]; DES (BioGRID) [PMID 33961781]; DICER1 (IntAct) [PMID 21858095]; DNAJC24 (BioGRID) [PMID 35271311]; DYRK1A (BioGRID) [PMID 30979931]; EIF5A (BioGRID) [PMID 35831314]; EMSY (BioGRID) [PMID 26841866]; ESR2 (BioGRID) [PMID 29509190]; ETV6 (IntAct/BioGRID) [PMID 35140242]; FBXO32 (BioGRID) [PMID 33462405]; FDPS (BioGRID) [PMID 35271311]; FLNC (BioGRID) [PMID 22863883]; G3BP1 (IntAct/BioGRID) [PMID 24981860]; G3BP2 (IntAct/BioGRID) [PMID 26186194, 28514442]; GABARAP (IntAct) [PMID 20562859]; GABARAPL1 (IntAct) [PMID 20562859]; GABARAPL2 (IntAct) [PMID 20562859].
NUP88 interacts with GLE1 (BioGRID) [PMID 29395067]; GNB2 (BioGRID) [PMID 37689310]; H4C1 (BioGRID) [PMID 30804502]; H4C11 (BioGRID) [PMID 30804502]; H4C12 (BioGRID) [PMID 30804502]; H4C13 (BioGRID) [PMID 30804502]; H4C14 (BioGRID) [PMID 30804502]; H4C15 (BioGRID) [PMID 30804502]; H4C16 (BioGRID) [PMID 30804502]; H4C2 (BioGRID) [PMID 30804502]; H4C3 (BioGRID) [PMID 30804502]; H4C4 (BioGRID) [PMID 30804502]; H4C5 (BioGRID) [PMID 30804502]; H4C6 (BioGRID) [PMID 30804502]; H4C8 (BioGRID) [PMID 30804502]; H4C9 (BioGRID) [PMID 30804502]; HDAC1 (BioGRID) [PMID 34709266]; IFI16 (BioGRID) [PMID 25693804]; IMMP1L (IntAct/BioGRID) [PMID 31617661]; IMMP2L (IntAct/BioGRID) [PMID 31617661]; KDM1A (BioGRID) [PMID 34709266]; KIF14 (BioGRID) [PMID 31586073]; KPNB1 (IntAct/BioGRID) [PMID 26496610]; KRT19 (BioGRID) [PMID 34079125]; KRT8 (BioGRID) [PMID 34079125].
NUP88 interacts with LGALS9 (BioGRID) [PMID 31995728]; LMBR1L (BioGRID) [PMID 31073040]; LRRK2 (IntAct) [PMID 31046837]; MAP1LC3B (IntAct) [PMID 20562859]; MAPRE1 (BioGRID) [PMID 35271311]; MAX (BIND) [PMID 12808131]; MCM3 (BioGRID) [PMID 26344197]; MCM7 (IntAct) [PMID 23764002]; MYC (BIND/BioGRID) [PMID 12808131, 35013218]; MYCN (BioGRID) [PMID 35013218]; NAA40 (BioGRID) [PMID 33916271]; NCBP1 (IntAct) [PMID 32960270]; NKX2-1 (BioGRID) [PMID 28192407]; NTRK1 (BioGRID) [PMID 25921289]; NUMA1 (BioGRID) [PMID 35271311]; NUP107 (IntAct/BioGRID) [PMID 24315095, 26496610, 35831314]; NUP133 (IntAct/BioGRID) [PMID 24315095, 35831314]; NUP153 (IntAct/BioGRID) [PMID 26496610, 35831314]; NUP155 (IntAct/BioGRID) [PMID 24315095, 34079125]; NUP160 (IntAct/BioGRID) [PMID 24315095, 35831314]; NUP188 (IntAct) [PMID 24315095]; NUP205 (IntAct/BioGRID) [PMID 24315095, 35831314]; NUP214 (IntAct/BioGRID/HPRD) [PMID 9488438, 15239126, 26344197, 28514442, 30021884, 33961781 and 1 more]; NUP35 (IntAct/BioGRID) [PMID 24315095, 24927568, 32344865]; NUP43 (IntAct/BioGRID) [PMID 24315095, 26912792].
NUP88 interacts with NUP62 (IntAct/BioGRID) [PMID 24315095, 26344197, 28514442, 32296183, 33961781, 35831314]; NUP62CL (IntAct/BioGRID) [PMID 28514442, 33961781]; NUP85 (IntAct/BioGRID) [PMID 24315095, 24927568]; NUP93 (IntAct/BioGRID) [PMID 24315095, 35831314]; NUP98 (IntAct/BioGRID/HPRD) [PMID 12589057, 22480613, 28514442, 33961781, 35831314]; NUPR1 (BioGRID) [PMID 32780723]; NUTF2 (BioGRID) [PMID 35271311]; NXF1 (IntAct/BioGRID) [PMID 10668806, 18596238]; PDZD9 (BioGRID) [PMID 24981860]; PEX14 (BioGRID) [PMID 34079125]; PHF21A (BioGRID) [PMID 34709266]; PLEC (IntAct/BioGRID) [PMID 27173435]; PLEKHA4 (BioGRID) [PMID 31091453]; PMVK (BioGRID) [PMID 35271311]; POM121 (IntAct) [PMID 24315095]; PPIP5K2 (IntAct/BioGRID) [PMID 27173435, 35271311]; PRKN (BioGRID) [PMID 35256949, 35509820]; PTPDC1 (BioGRID) [PMID 28675297]; PXN (BioGRID) [PMID 34079125]; RAE1 (BioGRID) [PMID 19615732, 35831314]; RAN (BioGRID) [PMID 35271311]; RANBP1 (BioGRID) [PMID 35271311]; RANBP2 (IntAct/BioGRID) [PMID 24315095, 35831314]; RBM42 (BioGRID) [PMID 22939629, 26344197]; RECQL4 (BioGRID) [PMID 29229926].
NUP88 interacts with RNF113A (BioGRID) [PMID 35819319]; RNF2 (BioGRID) [PMID 24457600]; SEC24B (IntAct/BioGRID) [PMID 27173435]; SEH1L (IntAct/BioGRID) [PMID 24315095, 26496610]; SET (BioGRID) [PMID 15239126]; SIRT6 (BioGRID) [PMID 34244565]; SIRT7 (BioGRID) [PMID 22586326]; SLFN11 (BioGRID) [PMID 33536335]; STK38L (IntAct) [PMID 30108113]; SUZ12 (BioGRID) [PMID 24457600]; SYNE3 (BioGRID) [PMID 34079125]; TAF1 (BIND) [PMID 12808131]; TBX5 (BioGRID) [PMID 35182466]; TFIP11 (IntAct/BioGRID) [PMID 32296183]; TIPARP (BioGRID) [PMID 35439318]; TP53 (BioGRID) [PMID 29653964]; TPR (BioGRID) [PMID 35831314]; TRIM25 (BioGRID) [PMID 29117863]; TRIM28 (BioGRID) [PMID 29955894]; TRIM37 (BioGRID) [PMID 32908313]; TRIM62 (IntAct/BioGRID) [PMID 28514442, 33961781]; TRIM67 (BioGRID) [PMID 36215168]; UBE2I (IntAct/BioGRID) [PMID 26496610]; VCL (BioGRID) [PMID 34079125]; VPS33A (BioGRID) [PMID 29778605].
NUP88 interacts with WDR5 (BioGRID) [PMID 37689310]; XPO1 (BioGRID) [PMID 33961781, 35271311]; XPO7 (BioGRID) [PMID 35831314]; XPOT (BioGRID) [PMID 35831314]; ZRANB1 (BioGRID) [PMID 35944360].
NUP88 is in a complex with AAAS (IntAct) [PMID 12791264, 14681455, 23090414, 24315095, 26416747, 27016207 and 3 more]; AHCTF1 (IntAct) [PMID 12791264, 14681455, 23090414, 24315095, 26416747, 27016207 and 3 more]; GLE1 (IntAct) [PMID 12791264, 14681455, 23090414, 24315095, 26416747, 27016207 and 3 more]; NDC1 (IntAct) [PMID 12791264, 14681455, 23090414, 24315095, 26416747, 27016207 and 3 more]; NUP107 (IntAct) [PMID 12791264, 14681455, 23090414, 24315095, 26416747, 27016207 and 3 more]; NUP133 (IntAct) [PMID 12791264, 14681455, 23090414, 24315095, 26416747, 27016207 and 3 more]; NUP153 (IntAct) [PMID 12791264, 14681455, 23090414, 24315095, 26416747, 27016207 and 3 more]; NUP155 (IntAct) [PMID 12791264, 14681455, 23090414, 24315095, 26416747, 27016207 and 3 more]; NUP160 (IntAct) [PMID 12791264, 14681455, 23090414, 24315095, 26416747, 27016207 and 3 more]; NUP188 (IntAct) [PMID 12791264, 14681455, 23090414, 24315095, 26416747, 27016207 and 3 more]; NUP205 (IntAct) [PMID 12791264, 14681455, 23090414, 24315095, 26416747, 27016207 and 3 more]; NUP210 (IntAct) [PMID 12791264, 14681455, 23090414, 24315095, 26416747, 27016207 and 3 more]; NUP214 (IntAct) [PMID 12791264, 14681455, 23090414, 24315095, 26416747, 27016207 and 3 more]; NUP35 (IntAct) [PMID 12791264, 14681455, 23090414, 24315095, 26416747, 27016207 and 3 more]; NUP37 (IntAct) [PMID 12791264, 14681455, 23090414, 24315095, 26416747, 27016207 and 3 more]; NUP42 (IntAct) [PMID 12791264, 14681455, 23090414, 24315095, 26416747, 27016207 and 3 more]; NUP43 (IntAct) [PMID 12791264, 14681455, 23090414, 24315095, 26416747, 27016207 and 3 more]; NUP50 (IntAct) [PMID 12791264, 14681455, 23090414, 24315095, 26416747, 27016207 and 3 more]; NUP54 (IntAct) [PMID 12791264, 14681455, 23090414, 24315095, 26416747, 27016207 and 3 more]; NUP58 (IntAct) [PMID 12791264, 14681455, 23090414, 24315095, 26416747, 27016207 and 3 more]; NUP62 (IntAct) [PMID 12791264, 14681455, 23090414, 24315095, 26416747, 27016207 and 3 more]; NUP85 (IntAct) [PMID 12791264, 14681455, 23090414, 24315095, 26416747, 27016207 and 3 more]; NUP93 (IntAct) [PMID 12791264, 14681455, 23090414, 24315095, 26416747, 27016207 and 3 more]; POM121 (IntAct) [PMID 12791264, 14681455, 23090414, 24315095, 26416747, 27016207 and 3 more]; RAE1 (IntAct) [PMID 12791264, 14681455, 23090414, 24315095, 26416747, 27016207 and 3 more].
NUP88 is in a complex with RANBP2 (IntAct) [PMID 12791264, 14681455, 23090414, 24315095, 26416747, 27016207 and 3 more]; SEC13 (IntAct) [PMID 12791264, 14681455, 23090414, 24315095, 26416747, 27016207 and 3 more]; SEH1L (IntAct) [PMID 12791264, 14681455, 23090414, 24315095, 26416747, 27016207 and 3 more]; TPR (IntAct) [PMID 12791264, 14681455, 23090414, 24315095, 26416747, 27016207 and 3 more].